PMC9691391-7945884.f3.pdf-12-ENSG00000244405 ETV5
Homo sapiens, Enrichr library Rummagene transcription factors

Study: PMC9691391
Set type: gene sets mined from supplementary tables of open-access papers
Resource: https://rummagene.com/

Genes (56):
USP24 PSKH1 MARCKSL1 MAP1A CDKN2C COLGALT1 DBNDD1 FNDC3A EIF2A UNC5B PIN1 POLR3D SLC27A6 ZNF605 SCN2A PARP14 TSPYL2 ADAMTS9 HSPA1B RBM14 TMED7 ZCCHC8 SEC14L1 SLC30A9 PPP1R3B
PPDPF NLRP1 AOPEP PCSK1 IL17RD VAV2 ALDH1L2 RPS11 LIFR EML4 SRSF5 RIPOR3 SV2C CFAP97 HSPB7 SEPTIN6 CFLAR RBM14-RBM4 TUSC3 PIK3R3 SPARC TBL1XR1 TMED7-TICAM2 RNF150 EIF2AK3
SEC24D PKHD1 CNKSR3 MXI1 GLRX RNPS1
